telomere maintenance via semi-conservative replication (GO:0032201)
Homo sapiens, miEAA, GO Annotations indirect mature

microRNAs (136):
- hsa-miR-4324
- hsa-miR-8054
- hsa-miR-7162-3p
- hsa-miR-5089-5p
- hsa-miR-6807-5p
- hsa-miR-548c-3p
- hsa-miR-4635
- hsa-miR-4795-5p
- hsa-miR-5003-3p
- hsa-miR-544b
- hsa-miR-4464
- hsa-miR-192-5p
- hsa-miR-24-3p
- hsa-miR-548an
- hsa-miR-6849-3p
- hsa-miR-6859-5p
- hsa-miR-224-5p
- hsa-let-7i-5p
- hsa-miR-4500
- hsa-miR-6499-5p
- hsa-miR-508-5p
- hsa-miR-93-5p
- hsa-miR-3074-5p
- hsa-miR-329-5p
- hsa-miR-6719-3p
- hsa-miR-7977
- hsa-miR-3125
- hsa-miR-4458
- hsa-miR-4717-3p
- hsa-miR-4709-3p
- hsa-miR-144-3p
- hsa-miR-4284
- hsa-miR-7154-3p
- hsa-miR-628-5p
- hsa-let-7a-5p
- hsa-miR-592
- hsa-miR-6506-5p
- hsa-miR-597-5p
- hsa-miR-619-5p
- hsa-miR-1229-3p
- hsa-miR-4486
- hsa-miR-1253
- hsa-miR-3613-3p
- hsa-miR-7160-5p
- hsa-let-7c-5p
- hsa-miR-548av-3p
- hsa-miR-3173-3p
- hsa-miR-7157-5p
- hsa-miR-3916
- hsa-miR-548av-5p
- hsa-miR-3929
- hsa-miR-1252-5p
- hsa-miR-500b-3p
- hsa-miR-6512-3p
- hsa-miR-378a-5p
- hsa-miR-610
- hsa-miR-183-5p
- hsa-miR-3178
- hsa-miR-4478
- hsa-miR-3928-3p
- hsa-miR-766-5p
- hsa-miR-665
- hsa-miR-6888-5p
- hsa-miR-548k
- hsa-miR-4748
- hsa-miR-3622a-5p
- hsa-miR-4793-3p
- hsa-miR-18a-3p
- hsa-miR-329-3p
- hsa-let-7b-5p
- hsa-miR-483-3p
- hsa-miR-514b-5p
- hsa-miR-216a-3p
- hsa-miR-485-5p
- hsa-miR-8055
- hsa-miR-1199-3p
- hsa-miR-4293
- hsa-miR-186-5p
- hsa-miR-128-3p
- hsa-miR-216b-5p
- hsa-miR-140-5p
- hsa-miR-4311
- hsa-miR-423-3p
- hsa-miR-3664-5p
- hsa-miR-5197-3p
- hsa-miR-6720-5p
- hsa-miR-98-5p
- hsa-miR-3681-3p
- hsa-miR-4310
- hsa-miR-4423-3p
- hsa-miR-324-3p
- hsa-let-7d-5p
- hsa-miR-4649-5p
- hsa-miR-661
- hsa-miR-7847-3p
- hsa-miR-939-3p
- hsa-miR-215-5p
- hsa-miR-202-3p
- hsa-miR-3185
- hsa-miR-3157-3p
- hsa-miR-6884-5p
- hsa-miR-5087
- hsa-miR-6876-5p
- hsa-miR-513c-5p
- hsa-let-7g-5p
- hsa-miR-4251
- hsa-miR-7703
- hsa-miR-6770-5p
- hsa-miR-651-3p
- hsa-miR-362-3p
- hsa-miR-3617-3p
- hsa-miR-6729-5p
- hsa-miR-5582-5p
- hsa-miR-548n
- hsa-miR-548g-3p
- hsa-miR-885-5p
- hsa-let-7e-5p
- hsa-miR-6124
- hsa-miR-4476
- hsa-miR-1295b-3p
- hsa-miR-4533
- hsa-miR-6800-3p
- hsa-miR-765
- hsa-miR-6891-5p
- hsa-miR-6823-3p
- hsa-miR-1200
- hsa-miR-34a-5p
- hsa-let-7f-5p
- hsa-miR-6894-5p
- hsa-miR-7152-5p
- hsa-miR-6077
- hsa-miR-4684-5p
- hsa-miR-18b-3p
- hsa-miR-193b-3p
- hsa-miR-766-3p
- hsa-miR-2114-3p
